Organism: Homo sapiens
Source: Harmonizome dataset Pathway Commons Protein-Protein Interactions
Set type: interacting protein
Association: protein-protein associations from low-throughput or high-throughput protein-protein interaction data
Measurement: association by data aggregation

Genes (456):
GRWD1, DHX38, PRPF8, EIF4G1, SRP9, EIF4H, MATR3, HNRNPU, PLOD1, TRMT6, PPP1CA, DECR1, TRIM25, RECQL, RBM10, RBM12, POLR2C, EIF2S2, NUCLEOLIN, H1-5, TIA1, LDHA, UHRF1, DKC1, MARCKS,
ADD1, MRPS12, RPS6, HNF4A, RBM39, CDC5L, TUBA1C, CSDE1, MARCKSL1, APEX1, TIAL1, SDAD1, SRSF9, POP4, EIF3B, ELAVL1, A1CF, DTYMK, ASF1A, PABPN1, NARS2, SNRNP70, ERI1, POLR3D, CCT5,
RPS15A, SRPRA, DDX5, ZNF787, RBM42, RPL3, FHOD1, SNRPD2, TFAM, NPLOC4, IK, HSPA9, DDX54, SRSF7, HEXIM1, YTHDF2, TARDBP, LSM2, RBMX, RPL24, SRSF4, DDX55, RPS3, FEN1, RPS24,
BUD23, HMGB3, CPSF1, NXF1, CLPB, RBM3, CSNK2B, TSLIG2, GEMIN5, AP2A1, RPS28, TRA2B, RPS10, PSPC1, LRRC59, CCDC124, TMEM214, P4HB, MPHOSPH10, NAA38, RNMT, DDX39B, PTBP1, PECR, PBXIP1,
KHSRP, RBM14, CPSF6, ASCC3, U2AF2, H3-3A, HSDL2, SCAF4, POP1, NOS2, NELFA, EIF4B, ALYREF, METTL1, SMARCC1, SRP14, HNRNPA2B1, ME2, RPS13, AUH, SF3A1, BYSL, LYZ, NOLC1, ACOT9,
PIP4K2A, SRSF2, KPNB1, TRMT112, EIF3F, HNRNPH1, RPL35, RPN1, RPL26, SRSF1, XRCC5, LSM14B, HNRNPDL, DAZAP1, RPP38, HMGB1, U2AF1, RPS4Y1, SSBP1, MARS1, GTF2E2, ZC3H4, AIMP1, CCT2, GTPBP10,
EXOSC6, SART1, RPS9, EPB41L2, RUVBL1, RPL8, SRSF5, ILF3, MYBBP1A, PRKDC, NARS1, RPS12, RTRAF, MCM3, IMPDH2, XRN2, DDX47, RPL5, PRP4K, C19orf53, THRAP3, RPS25, G3BP2, DDX6, PCBP2,
RPS18, RARS1, CIRBP, USP10, SPATS2L, TSN, KARS1, RPL38, RPS8, TFB2M, RBM27, RRP12, HNRNPM, LUC7L2, DDX18, EEF1E1, RPL36A, EXOSC4, RPS11, ESF1, SRSF3, PEG3, LRRC47, SMU1, DDX17,
DARS1, API5, SGPL1, PRPF31, EWSR1, PRPF19, PUS7, HNRNPLL, MAP4K4, CCT7, HNRNPA1, TARS2, RPL22, DHX15, DDX1, IMP3, HNRNPAB, POLR3A, TUBB, RPL26L1, PDF, TSLIG3B, MAP4, LAD1, PRRC2A,
FXR1, ADD3, HSPA1B, TRIM28, DBR1, SF3B2, LONP1, MSH6, TSR1, NFATC2IP, CCT3, EMG1, TJP2, TJP1, TAF15, GUF1, POP5, SUB1, GTF2E1, SYNCRIP, HNRNPH3, SMURF2, H4C6, EIF2S3, AKAP8,
HADHB, NME2, LSM6, RXRB, SNRPD3, ZC3HAV1, RTCB, SF3B3, NELFB, USP39, ZC3H15, ABCF1, NUDT21, MSH2, GTPBP1, TSLIG3A, SRSF6, EIF3L, RPS4X, HMGB2, NONO, H1-0, RPS29, CCT4, CCAR1,
RPS2, RFC4, CKAP5, FUS, SF3A3, U2SURP, BCLAF1, RBM19, SNRPA1, MTREX, TBL2, POLR2E, HEXIM2, TOX4, MRM1, HDLBP, POLR1C, SSB, SREK1, H1-10, RFC1, DNAH1, NOA1, SNRPD1, ILF2,
SRRT, XRCC6, RPL17, AIMP2, H1-2, HARS1, MTDH, FN1, HNRNPA3, DDX3Y, KHDRBS1, MCM5, RCC1, HNRNPL, EIF2S1, HNRNPR, HNRNPF, GTF2I, DHX9, GRB7, G3BP1, PCBP1, PUF60, ABT1, TCP1,
EIF5B, HNRNPA0, EML4, HS2ST1, CCT6A, DIS3, DHRS2, FASTKD2, COBLL1, FBL, RPL27A, IGF2BP1, RPS26, DDX42, FARP1, CTNND1, USP7, RPS17, STRAP, CAPRIN1, LSM7, NSUN2, RPL31, NELFCD, EHHADH,
EIF3D, POLRMT, SLIRP, SUPT5H, POLR2H, RPL23, NOC4L, IGF2BP2, DDX46, CNP, LRPPRC, SNRPE, IARS1, SFPQ, SF3B5, TFPI, LSM3, TOP1, RPL23A, ATIC, EIF3A, DDX21, RTCA, EIF4A1, ASPH,
CWF19L1, HARS2, EPRS1, DRG1, TRMT2A, EIF4E, NOP56, DHX16, LARP1, PPP1R10, GTF2B, RPS3A, RPS27, QARS, RPS23, NOB1, LIG3, POLD1, ZRANB2, SF3B1, SNRNP200, PRPF6, GAR1, ARRB1, SRSF11,
EFTUD2, PLK1, PGD, THUMPD1, VARS2, CPSF2, SNRPB2, MICU1, LUC7L3, SNRPA, LUC7L, HNRNPK, SUPV3L1, PUS1, SND1, PES1, ACLY, PEG10, POLR3C, EIF3E, RPS14, RBM15, NMT1, SNRPC, DUS3L,
EIF3C, UBAP2L, RSL1D1, NME1, TRMT61A, LSM14A, PRKCI, RPS4Y2, GPKOW, SERBP1, IGF2BP3, PARP1, PRMT1, LSM1, HNRNPD, MOGS, POLR2B, DPY30, CHCHD1, HSPA8, LARS1, H1-4, FUBP1, CPSF7, UBC,
RPS7, KPNA2, DNAJC9, NOP9, RPP30, DDX3X

Gene set: HKDC1
hexokinase domain containing 1.  (NCBI Entrez Gene Database, 80201)
Link: http://www.ncbi.nlm.nih.gov/gene/80201
